# 4-hydroxyproline metabolic process (GO:0019471)

Organism: Drosophila melanogaster
Source: FlyEnrichr library GO Biological Process 2018
Set type: genes annotated to a Gene Ontology biological process

Genes (27):
CG11828 CG15539 CG15864 CG18231 CG18233 CG18234 CG18749 CG31013 CG31016 CG31021 CG31371 CG31524 CG32199 CG32201 CG34041 CG34345 CG4174 CG9698 Hph PH4alphaEFB PH4alphaMP PH4alphaNE1 PH4alphaNE2 PH4alphaNE3 PH4alphaPV
PH4alphaSG1 PH4alphaSG2
